# AV node cell action potential

Organism: Homo sapiens
Source: miEAA, miRPathDB GO Biological process mature

microRNAs (2):
- hsa-miR-208a-3p
- hsa-miR-208b-3p
